# eye and adnexa disease

Organism: Homo sapiens
Source: Harmonizome dataset DISEASES Experimental Gene-Disease Association Evidence Scores
Set type: disease
Association: gene-disease associations by integrating evidence from experimental studies
Measurement: genetic association by data aggregation from genome-wide association and other genetic association studies

A sensory system disease that is located_in the eye or the adnexa of the eye. (Human Disease Ontology, DOID_1492)

Genes (244):
HTRA1, CFH, SKIC2, LOXL1, CDH8, DHX15, CFB, SAMD5, KNG1, APOC1, LRRK1, TCF4, CADM2, KLF5, DAB2, MIPEP, ASPA, ANXA6, DIPK2A, KIAA0825, ZNF285, CDKN2B, MTAP, NAV3, FOXO1,
BICC1, TPT1, MTOR, COL8A1, FAM241A, TNFRSF10A, IBTK, LAMA2, ZNF536, CARD10, RDH5, LPAR1, COL5A1, FNDC3B, PLEKHA7, LINC02692, CYP26A1, CAV1, NOTCH4, IER3, DENND1A, SLC16A8, TGFBR1, TJP1, COL8A2,
LIPC, PTPRN2, HS6ST3, CHRNG, ADAMTS6, MCUB, SHISA6, SCML4, CHRND, RAD51B, MYO1D, PBLD, GLT8D2, NELFE, TMEM248, ADCY2, ATOH7, CFI, ZMAT4, SMAD3, ARID5B, COL11A1, ZFPM2, COL4A3, ZNF692,
PLPPR5, TNXB, ATF6B, MAP3K19, PDGFRA, ARHGAP22, CHSY1, RASGRF1, SRBD1, FABP5, KCNQ5, VKORC1L1, ADAMTS9, PTPRR, HABP2, GRIA4, CETP, TJP2, RNF135, VEGFA, PLXDC2, C14orf39, GAS7, C3, GK2,
DCLK1, KCNMB2, CHEK2, FRK, FLI1, BMP2, B3GLCT, COL10A1, PCCA, REST, CACNA1D, TMCO1, NT5DC1, BCAS3, RORB, NR3C2, SFRP4, PML, RERE, ZWINT, PDE7A, ZBTB18, VAX2, TACC2, RFTN1,
MYPN, TXNRD2, SRPK2, OR5M3, CNDP2, PLA2G12A, SPTBN1, LRP1B, ARID3A, TGFBR3, MYSM1, SOD2, MBP, BMP6, FSTL5, USP11, CLSTN2, NCKAP5, CA8, MCHR2, STOML1, LPP, RBFOX1, PPP1R3B, SATB2,
CCNL1, PTPRD, VEPH1, PTPRG, UBXN4, TBC1D21, NDST4, BMP3, RREB1, RESF1, DNAH5, NECTIN2, TOMM40, GCOM1, SCFD2, FOXF1, CHAF1B, MBL2, AMY1A, BHLHE40, HS3ST5, SCPEP1, SMPDL3B, EYS, RPTOR,
MAML2, TAC1, PTGES3, DLK1, NUDCD1, AP1B1, ROS1, FHIT, ERI1, INSR, MSRA, DNAH9, UST, OSCP1, SEMA4F, ELOVL5, CNTN5, GATA4, LMO7, MFAP3L, TNFSF4, TSHR, MC4R, SLC8A3, PARP8,
TYR, DENND2A, PPP3CA, CLPB, KLHDC7A, KCNE3, POU5F1B, WIPF3, TIPARP, SUCLG2, MIR29B2CHG, EIF2AK4, NMRK2, MAGI1, ATP2B1, CHD4, POSTN, KCNK1, UCHL3, TNR, EIF3H, ESRRG, PEX14, CREB5, WDR27,
CAPN9, BCL11B, MPRIP, NMUR2, CLIC5, CTNND2, ABCC4, SGCZ, RAB30, RUNX1, THSD7B, ABCA1, GABRG3, MYH9, GLI3, USP53, GRAMD2B, BNC2, SIX1
